cytoplasmic dynein complex
Homo sapiens, Harmonizome dataset COMPARTMENTS Text-mining Protein Localization Evidence Scores

Any dynein complex that catalyzes movement along a cytoplasmic microtubule; cytoplasmic dynein complexes participates in many transport activities in eukaryotes, such as mRNA localization, intermediate filament transport, nuclear envelope breakdown, apoptosis, transport of centrosomal proteins, mitotic spindle assembly, virus transport, kinetochore functions, and movement of signaling and spindle checkpoint proteins. Subunits associated with the dynein heavy chain mediate association between dynein heavy chain and cargoes,and may include light chains and light intermediate chains. (Gene Ontology, GO_0005868)

Set type: cellular component
Association: protein-cellular component associations from automated text-mining of biomedical literature
Measurement: association by text-mining

Genes (147):
- DYNC1H1 (dynein cytoplasmic 1 heavy chain 1)
- DNAH9 (dynein axonemal heavy chain 9)
- DNAH12 (dynein axonemal heavy chain 12)
- DNAH14 (dynein axonemal heavy chain 14)
- DNAH5 (dynein axonemal heavy chain 5)
- DYNLL1 (dynein light chain LC8-type 1)
- DYNLT1 (dynein light chain Tctex-type 1)
- DCTN1 (dynactin subunit 1)
- DYNC2H1 (dynein cytoplasmic 2 heavy chain 1)
- PAFAH1B1 (platelet activating factor acetylhydrolase 1b regulatory subunit 1)
- DYNC1I1 (dynein cytoplasmic 1 intermediate chain 1)
- NUDC (nuclear distribution C, dynein complex regulator)
- DNAL4 (dynein axonemal light chain 4)
- DNAI2 (dynein axonemal intermediate chain 2)
- DCTN6 (dynactin subunit 6)
- CCDC39 (coiled-coil domain 39 molecular ruler complex subunit)
- DCTN5 (dynactin subunit 5)
- DLGAP4 (DLG associated protein 4)
- DCTN3 (dynactin subunit 3)
- NUDCD3 (NudC domain containing 3)
- SERPINE2 (serpin family E member 2)
- NDEL1 (nudE neurodevelopment protein 1 like 1)
- DCTN2 (dynactin subunit 2)
- DNAH11 (dynein axonemal heavy chain 11)
- DYNLT4 (dynein light chain Tctex-type 4)
- CDK18 (cyclin dependent kinase 18)
- CPNE1 (copine 1)
- DNAAF1 (dynein axonemal assembly factor 1)
- DNAAF11 (dynein axonemal assembly factor 11)
- PDLIM1 (PDZ and LIM domain 1)
- DAD1 (defender against cell death 1)
- MIA2 (MIA SH3 domain ER export factor 2)
- IFT46 (intraflagellar transport 46)
- DCTN4 (dynactin subunit 4)
- IFT81 (intraflagellar transport 81)
- DYNLT3 (dynein light chain Tctex-type 3)
- TXNDC17 (thioredoxin domain containing 17)
- MKLN1 (muskelin 1)
- CDK16 (cyclin dependent kinase 16)
- CRB3 (crumbs cell polarity complex component 3)
- CETN3 (centrin 3)
- DYNLT2 (dynein light chain Tctex-type 2)
- IGHV1-2 (immunoglobulin heavy variable 1-2)
- IFT80 (intraflagellar transport 80)
- ODAD1 (outer dynein arm docking complex subunit 1)
- CORO1B (coronin 1B)
- ODAD2 (outer dynein arm docking complex subunit 2)
- ODAD3 (outer dynein arm docking complex subunit 3)
- CCDC40 (coiled-coil domain 40 molecular ruler complex subunit)
- TTLL6 (tubulin tyrosine ligase like 6)
- DAP3 (death associated protein 3)
- DNALI1 (dynein axonemal light intermediate chain 1)
- PSMB1 (proteasome 20S subunit beta 1)
- DYNC1LI1 (dynein cytoplasmic 1 light intermediate chain 1)
- DGAT2L6 (diacylglycerol O-acyltransferase 2 like 6)
- RAD23A (RAD23 nucleotide excision repair protein A)
- DNAAF4 (dynein axonemal assembly factor 4)
- DNAH1 (dynein axonemal heavy chain 1)
- NME1-NME2 (NME1-NME2 readthrough)
- ZMYND10 (zinc finger MYND-type containing 10)
- DNAL1 (dynein axonemal light chain 1)
- CFAP161 (cilia and flagella associated protein 161)
- DNAAF19 (dynein axonemal assembly factor 19)
- NDE1 (nudE neurodevelopment protein 1)
- MAPRE2 (microtubule associated protein RP/EB family member 2)
- GADD45A (growth arrest and DNA damage inducible alpha)
- CCDC62 (coiled-coil domain containing 62)
- DNAAF2 (dynein axonemal assembly factor 2)
- PHF12 (PHD finger protein 12)
- HSPA2 (heat shock protein family A (Hsp70) member 2)
- DAW1 (dynein assembly factor with WD repeats 1)
- DNAH7 (dynein axonemal heavy chain 7)
- COA8 (cytochrome c oxidase assembly factor 8)
- CLIP1 (CAP-Gly domain containing linker protein 1)
- IFT56 (intraflagellar transport 56)
- DYNC1I2 (dynein cytoplasmic 1 intermediate chain 2)
- DNAI1 (dynein axonemal intermediate chain 1)
- DNAAF5 (dynein axonemal assembly factor 5)
- DNAJB1 (DnaJ heat shock protein family (Hsp40) member B1)
- CAMK2A (calcium/calmodulin dependent protein kinase II alpha)
- RAD23B (RAD23 nucleotide excision repair protein B)
- HDGF (heparin binding growth factor)
- GSDME (gasdermin E)
- NME2 (NME/NM23 nucleoside diphosphate kinase 2)
- DRC2 (dynein regulatory complex subunit 2)
- RPGR (retinitis pigmentosa GTPase regulator)
- NPTXR (neuronal pentraxin receptor)
- IFT74 (intraflagellar transport 74)
- NME8 (NME/NM23 family member 8)
- ILF3 (interleukin enhancer binding factor 3)
- CXCL5 (C-X-C motif chemokine ligand 5)
- MYO1B (myosin IB)
- TTL (tubulin tyrosine ligase)
- MNS1 (meiosis specific nuclear structural 1)
- OSTC (oligosaccharyltransferase complex non-catalytic subunit)
- PRDX2 (peroxiredoxin 2)
- ZW10 (zw10 kinetochore protein)
- TOB1 (transducer of ERBB2, 1)
- DPYSL2 (dihydropyrimidinase like 2)
- POLL (DNA polymerase lambda)
- WDR19 (WD repeat domain 19)
- GRIP1 (glutamate receptor interacting protein 1)
- SLC3A2 (solute carrier family 3 member 2)
- FOXJ1 (forkhead box J1)
- SPAG1 (sperm associated antigen 1)
- PRICKLE1 (prickle planar cell polarity protein 1)
- C1D (C1D nuclear receptor corepressor)
- TRADD (TNFRSF1A associated via death domain)
- CENPF (centromere protein F)
- HNRNPU (heterogeneous nuclear ribonucleoprotein U)
- TMOD4 (tropomodulin 4)
- BCL2L11 (BCL2 like 11)
- PROP1 (PROP paired-like homeobox 1)
- CDC27 (cell division cycle 27)
- POLB (DNA polymerase beta)
- MYO5A (myosin VA)
- TXN (thioredoxin)
- IFT172 (intraflagellar transport 172)
- SUFU (SUFU negative regulator of hedgehog signaling)
- SPAG6 (sperm associated antigen 6)
- DNAH8 (dynein axonemal heavy chain 8)
- NME3 (NME/NM23 nucleoside diphosphate kinase 3)
- NME4 (NME/NM23 nucleoside diphosphate kinase 4)
- MGAM (maltase-glucoamylase)
- PLCH2 (phospholipase C eta 2)
- PITX2 (paired like homeodomain 2)
- BRWD1 (bromodomain and WD repeat domain containing 1)
- HTR2B (5-hydroxytryptamine receptor 2B)
- CALM3 (calmodulin 3)
- CALM2 (calmodulin 2)
- CALM1 (calmodulin 1)
- ADIG (adipogenin)
- SPEF2 (sperm flagellar and cilia associated 2)
- RFX3 (regulatory factor X3)
- PLEKHB1 (pleckstrin homology domain containing B1)
- NEUROD1 (neuronal differentiation 1)
- CA2 (carbonic anhydrase 2)
- IL13 (interleukin 13)
- SRRM1 (serine and arginine repetitive matrix 1)
- TUBA1A (tubulin alpha 1a)
- MYO7A (myosin VIIA)
- GLI1 (GLI family zinc finger 1)
- LDB3 (LIM domain binding 3)
- TNFRSF14 (TNF receptor superfamily member 14)
- MT-ATP8 (mitochondrially encoded ATP synthase 8)
- CSN3 (casein kappa)
- RFX1 (regulatory factor X1)
